GO0007157 heterophilic cell cell adhesion
Mus musculus, miEAA, miRWalk GO mature

microRNAs (24):
- mmu-miR-340-5p
- mmu-miR-124-3p
- mmu-miR-136-5p
- mmu-miR-30e-5p
- mmu-miR-541-5p
- mmu-miR-9-5p
- mmu-miR-34b-5p
- mmu-miR-16-5p
- mmu-miR-24-3p
- mmu-miR-362-5p
- mmu-miR-297a-5p
- mmu-miR-324-3p
- mmu-miR-758-3p
- mmu-miR-15a-5p
- mmu-miR-181a-5p
- mmu-miR-190a-5p
- mmu-let-7b-5p
- mmu-miR-223-3p
- mmu-miR-425-5p
- mmu-miR-19b-3p
- mmu-miR-149-5p
- mmu-miR-7b-5p
- mmu-miR-17-5p
- mmu-miR-26a-5p
